Phenotype: Mesomelic short stature
Species: Homo sapiens
Database: Human Phenotype Ontology gene annotations
Description: A type of disproportionate short stature characterized by disproportionate shortening of the medial parts of the extremities (forearm or lower leg).
Identifier: HP:0008845
Synonyms: Dwarfism, short limb mesomelic; Mesomelic dwarfism; Short stature, disproportionate mesomelic; Short stature, mesomelic
Parent terms: is a Disproportionate short-limb short stature

Genes with this phenotype in their diseases (2):
- TRIP11 (thyroid hormone receptor interactor 11): Odontochondrodysplasia 1 (OMIM:184260)
- SHOX (SHOX homeobox): Langer mesomelic dysplasia (OMIM:249700, 1/1)
